regulation of epidermal growth factor-activated receptor activity
Homo sapiens, miEAA, miRPathDB GO Biological process mature

microRNAs (2):
- hsa-miR-4495
- hsa-miR-152-3p
